GO term: assembly of large subunit precursor of preribosome
Species: Homo sapiens
Database: Gene Ontology annotations
Description: The aggregation, arrangement and bonding together of a set of components to form the large subunit precursor of the preribosome.
Identifier: GO:1902626
Synonyms: preribosome, large subunit precursor formation
Parent terms: is a protein-RNA complex assembly; part of ribosomal large subunit assembly
Aspect: biological process
Evidence codes: IBA biological aspect of ancestor

Genes annotated directly (1):
- EIF6 (eukaryotic translation initiation factor 6): involved in, IBA
